Disease: combined oxidative phosphorylation deficiency 12
Species: Homo sapiens
Database: Rat Genome Database disease ontology annotations
Description: A combined oxidative phosphorylation deficiency characterized by infantile onset of hypotonia and delayed psychomotor development or developmental regression that has material basis in homozygous or compound heterozygous mutation in the EARS2 gene on chromosome 16p12.2.
Identifier: DOID:0111493
Synonyms: COXPD12; EARS2-RELATED CONDITION; EARS2-RELATED DISORDERS; leukoencephalopathy-thalamus and brainstem anomalies-high lactate syndrome; leukoencephalopathy with thalamus and brainstem involvement and high lactate; LTBL
Parent terms: is a autosomal recessive disease; is a combined oxidative phosphorylation deficiency; is a Leukoencephalopathies
Evidence codes: IAGP association of genotype and phenotype

Genes annotated directly (1):
- EARS2 (glutamyl-tRNA synthetase 2, mitochondrial): IAGP from ClinVar; IAGP from OMIM; IAGP from ClinVar PMID:22492562; 4 more
